Disease: central sleep apnea
Species: Homo sapiens
Database: Alliance of Genome Resources disease annotations
Description: A sleep apnea that is characterized by a malfunction of the basic neurological controls for breathing rate and the failure to give the signal to inhale, causing the individual to miss one or more cycles of breathing.
Identifier: DOID:9220
Synonyms: central alveolar hypoventilation; central alveolar hypoventilations; Central Alveolar Hypoventilation Syndrome; Central Apnea; central apneas; Central Sleep Apneas
Parent terms: is a sleep apnea
Child terms with annotated genes: congenital central hypoventilation syndrome (5)
Evidence codes: IEA electronic annotation; IEP expression pattern

Associated genes (3):
- NOS3 (nitric oxide synthase 3): marker, IEP PMID:16806535
- TAC1 (tachykinin precursor 1): implicated via orthology, IEA based on Tac1 (Rno)
- TACR1 (tachykinin receptor 1): implicated via orthology, IEA based on Tacr1 (Rno)

Further genes annotated to more specific terms (5):
MYO1H PHOX2B BDNF TLX3 LBX1
